# ZFP1 (ZFP1 zinc finger protein)

Organism: Homo sapiens
Source: ChEA3 tissue library, fibroblast
Content: genes co-expressed with the factor in samples of this tissue

Co-expressed genes (300):
RP3-343K2.4, RP11-548N1.1, KRT8P39, RSL24D1P5, RP11-810H18.1, RP1-181J22.1, RP11-144G6.13, CTD-2008P7.5, RP13-313G19.2, NDUFA5P6, YWHAZ, RP1-290I10.2, COP1P1, RP11-1281K21.2, GTF2IP14, RP11-10A2.1, HNRNPFP1, POLR3KP2, AC009274.6, RP1-228H13.2, AC011753.6, TUBB7P, RPS23P3, RGPD4, ENPP7P2,
CYCSP39, UQCRHP2, RNASEL, SNX18P1Y, DNAAF11, RBMXL1, RP11-420C9.1, RAD51B, RP11-340I6.5, CYCSP24, ZNF619P1, ATP5F1AP8, PSMC1P12, RPL7P30, ZNF836, RPL35P8, RP11-101B14.1, RP11-405F3.2, NCAPGP2, NMBR, PTH2, E2F6P1, NLRP5, CTD-2349P21.1, SLC25A5P4,
PTEN, MARCHF7, ARMC1, RP11-550I15.1, AC018880.2, FNDC9, TMEM161BP1, AC133551.1, UBXN2B, KRT85, TP53TG3F, RP11-567O18.1, RP3-520B18.1, AIMP1P1, NOL8P1, ZNF585A, RP11-1007J8.1, NT5C1B-RDH14, TREM1, QRSL1P3, SDAD1, RPS12P24, BTN3A1, DDX6P1, ZNF14,
FAM209A, IFNA8, S100PBP, HPF1, CYCSP38, TRMT10C, MRPL50, MTCO1P5, FAM120B, AP000797.1, ZBED5, SMN1, SDHCP4, COPS2, RP11-467M13.2, ZNF669, KLF2P1, SAR1A, RP11-680G24.1, RAB18, NEK3, TBC1D31, GS1-259H13.13, PCMTD2, AC213203.1,
RPS3P7, SSR1, PLRG1, PIGFP1, NOAZFP, ZFAND1, CTC-535M15.1, SPAG17, RNLS, ZNF680, NGLY1, CUL5, OR2A1, MRPS35, ATP5PBP3, ANKRD10, SETMAR, NBN, ATF2, MTERF3, C6orf58, XRCC4, RP11-305O4.2, COX11, RP11-589F5.4,
SNORC, CIBAR1, RP11-340E6.1, PKN2, TERF1P1, KB-67B5.12, SLC22A16, SNX13, GTF2IP5, SLX4IP, RP4-641G12.4, RPS24P17, KIAA1586, CTC-448F2.6, DRC5, MIA-RAB4B, RP11-62J1.3, NDUFA5, UFL1, PON2, TMOD1, PIBF1, RP11-129H15.1, TMEM263, HSPE1-MOB4,
MOB4, SEC22B, SUB1, TDRD3, ADAT2, SCFD1, ZFAND6, PDCL3P7, PSMA3, PIGF, EIF4A2P5, UBE2G1, CPNE3, TRUB1, RPS6P2, FAM86LP, AC006994.1, MTCH2, ABI1, STARD3NL, BTF3P13, ZNF484, RP11-12A20.10, RP11-500M8.7, TSN,
NCK1, MRPL3, HSPE1P22, RP5-1056L3.3, TXNDC9, METTL14, CFL2, ESRRG, AC092106.1, SEPTIN7P1, CTD-2124B8.2, PPP1CB, VPS26A, GLRX2, RPSAP2, TRIM50, RP11-534L6.3, ZNF800, PTCD2P1, SMU1, HNRNPA1P6, SHOC2, SMN2, APPL1, ERVFRD-1,
MSANTD4, ADPRM, VIPAS39, RP1-180M12.1, SLC25A38P1, TP53TG3C, ETNK1, KATNBL1, RPS6P7, TIMM17BP1, BNIP2, CTD-2320J21.1, RP11-611O2.3, ZNF860, MRPL50P4, NAE1, ZNF223, PRORP, ALG6, MMADHC, ZNF644, TBC1D15, ATP5PDP2, SHLD1, DLD,
RP11-63K6.1, FASTKD1, PEX3, OACYLP, ATP5F1AP10, MRPL35, SNRPCP2, HNRNPH1, PSMD6, PPP2CA, ACTP1, EID1, ZNF627, RP11-288G3.4, TMF1, RPP40, MTIF2, C1orf56, PPP2R5C, C1QTNF4, RP11-340I6.6, BP-2189O9.2, TMEM167A, RWDD3, TMPRSS6,
AC069154.4, CCDC74B, RP1-179N16.3, RP11-673D15.9, TMEM128, HNRNPA1P23, EIF2D, ABITRAM, SUCLA2, RP11-1348G14.7, ARID5B, TMEM255A, BZW1, TBPL1, RP11-175P13.3, NDUFV2P1, ZNF181, AC104308.2, ING3, AL022067.1, COMMD3-BMI1, PRPF18, FAM86MP, ABHD13, SRP9,
RNF34, FRG1, ZNG1B, FGF7P1, CEP15, GLMN, PPIL4, ATG5, RPF1, MRPL49, GBP3, AC069063.2, ATF4P1, ATF4P2, BCLAF1, ENPP7P5, SDHD, ANKRD49, AP000889.1, ZKSCAN2, SLC38A2, STRN3, RPL27AP8, TMED2, BCAT1
